Organism: Homo sapiens
Source: Alliance of Genome Resources disease annotations
Evidence codes: IAGP association of genotype and phenotype; IEA electronic annotation

Associated genes (2):
- VANGL1 (VANGL planar cell polarity protein 1): implicated, IAGP
- ZBTB16 (zinc finger and BTB domain containing 16): implicated via orthology, IEA based on Zbtb16 (Rno)

Disease: caudal regression syndrome
A physical disorder that is characterized by impairment of the development of the lower half of the body.
Identifier: DOID:0080700
Synonyms: agenesis of sacrum; caudal dysgenesis syndrome; caudal dysplasia sequence; caudal regression sequence; Hypoplasia of sacrum; Lumbosacral agenesis
Parent terms: is a physical disorder; is a meningocele; is a Multiple Abnormalities
